Organism: Sus scrofa
Source: Gene Ontology annotations
Aspect: molecular function
Evidence codes: IBA biological aspect of ancestor; IEA electronic annotation

Genes annotated directly (1):
- TPK1 (thiamin pyrophosphokinase 1): enables, IEA; IBA

GO term: thiamine diphosphokinase activity
Catalysis of the reaction: ATP + thiamine = AMP + thiamine diphosphate.
Identifier: GO:0004788
Synonyms: thiamin diphosphokinase activity; thiamin pyrophosphokinase activity; thiamine pyrophosphokinase activity
Parent terms: is a diphosphotransferase activity
